Organism: Danio rerio
Source: ZFIN single-gene phenotypes, by affected structure or process
Aspect: zebrafish anatomy

Genes whose perturbation gives this phenotype (3):
- ephb4a (eph receptor B4a): (morphology) sd2Tg; y1Tg + MO3-ephb4a ZDB-PUB-180223-11; (increased amount) sd2Tg; y1Tg + MO3-ephb4a ZDB-PUB-180223-11
- smad9 (SMAD family member 9): (attached to mesencephalic vein) zf531Tg + MO1-smad9 ZDB-PUB-180531-12; (attached to mesencephalic artery) zf531Tg + MO1-smad9 ZDB-PUB-180531-12
- yap1 (Yes1 associated transcriptional regulator): (truncated) yap1<bns19/bns19>; ci1Tg ZDB-PUB-180707-1

Phenotype: dorsal longitudinal vein
Vessel that connects to the primitive hindbrain channel and the basilar artery at the caudal end of the medulla oblongata.
Identifier: ZFA:0005031
Synonyms: DLV
Parent terms: is a anatomical entity; is a vein; part of brain vasculature
